Organism: Macaca mulatta
Source: Gene Ontology annotations
Aspect: biological process
Evidence codes: IEA electronic annotation; ISS sequence or structural similarity

Genes annotated directly (1):
- ABCG2 (ATP binding cassette subfamily G member 2): involved in, IEA; ISS

GO term: renal urate salt excretion
The elimination of urate salt or uric acid from peritubular capillaries (or surrounding hemolymph in invertebrates) into the renal tubules to be incorporated subsequently into the urine.
Identifier: GO:0097744
Parent terms: is a renal tubular secretion
